Organism: Mus musculus
Source: Alliance of Genome Resources disease annotations
Evidence codes: IEA electronic annotation

Associated genes (1):
- Pip5k1c (phosphatidylinositol-4-phosphate 5-kinase, type 1 gamma): implicated via orthology, IEA based on PIP5K1C (Hsa)

Disease: lethal congenital contracture syndrome 3
A lethal congenital contracture syndrome that has material basis in homozygous mutation in the PIP5K1C gene on chromosome 19p13.
Identifier: DOID:0060653
Synonyms: LCCS3; multiple contractural syndrome, Israeli Bedouin type B; multiple contracture syndrome, Israeli Bedouin type B
Parent terms: is a lethal congenital contracture syndrome; is a muscular atrophy; is a Contracture
